Organism: Pseudomonas aeruginosa PAO1
Source: Gene Ontology annotations
Aspect: molecular function
Evidence codes: IBA biological aspect of ancestor; IEA electronic annotation; ISS sequence or structural similarity

Genes annotated directly (1):
- PA4923 (hypothetical protein): enables, ISS; IBA; IEA

GO term: cytokinin riboside 5'-monophosphate phosphoribohydrolase activity
Catalysis of the reaction: N(6)-(dimethylallyl)adenosine 5'-phosphate + H2O = N(6)-dimethylallyladenine + D-ribose 5-phosphate.
Identifier: GO:0102682
Synonyms: N6-(Delta2-isopentenyl)-adenosine 5'-monophosphate phosphoribohydrolase activity
Parent terms: is a hydrolase activity, hydrolyzing N-glycosyl compounds
